GDP-D-glucose phosphorylase activity (GO:0080048)
Mus musculus, miEAA, GO Annotations indirect mature

microRNAs (26):
- mmu-miR-10a-5p
- mmu-miR-10b-5p
- mmu-miR-1195
- mmu-miR-128-3p
- mmu-miR-139-5p
- mmu-miR-1933-3p
- mmu-miR-298-5p
- mmu-miR-3074-2-3p
- mmu-miR-3076-5p
- mmu-miR-3082-5p
- mmu-miR-3089-5p
- mmu-miR-339-5p
- mmu-miR-466d-5p
- mmu-miR-466f
- mmu-miR-466f-5p
- mmu-miR-466i-5p
- mmu-miR-466k
- mmu-miR-466l-5p
- mmu-miR-504-5p
- mmu-miR-5135
- mmu-miR-665-3p
- mmu-miR-691
- mmu-miR-706
- mmu-miR-709
- mmu-miR-759
- mmu-miR-804
